# motor activity

Organism: Homo sapiens
Source: Harmonizome dataset GO Molecular Function Annotations 2015
Set type: molecular function

Catalysis of movement along a polymeric molecule such as a microfilament or microtubule, coupled to the hydrolysis of a nucleoside triphosphate. (Gene Ontology, GO_0003774)

Genes (127):
- KIFC3 (kinesin family member C3)
- MYH2 (myosin heavy chain 2)
- MYH3 (myosin heavy chain 3)
- KIF16B (kinesin family member 16B)
- MYO16 (myosin XVI)
- DNHD1 (dynein heavy chain domain 1)
- MYH8 (myosin heavy chain 8)
- KIF1A (kinesin family member 1A)
- MYH10 (myosin heavy chain 10)
- KIFC2 (kinesin family member C2)
- MYL6B (myosin light chain 6B)
- DNALI1 (dynein axonemal light intermediate chain 1)
- KIF27 (kinesin family member 27)
- KIF3A (kinesin family member 3A)
- DNAH12 (dynein axonemal heavy chain 12)
- MYO10 (myosin X)
- KIF13B (kinesin family member 13B)
- DNAL4 (dynein axonemal light chain 4)
- MYO3B (myosin IIIB)
- MYO3A (myosin IIIA)
- KIF21A (kinesin family member 21A)
- KIF5B (kinesin family member 5B)
- MYH1 (myosin heavy chain 1)
- MYO1G (myosin IG)
- KIF19 (kinesin family member 19)
- KIF7 (kinesin family member 7)
- DNAH11 (dynein axonemal heavy chain 11)
- MYO1A (myosin IA)
- KIF15 (kinesin family member 15)
- BBS4 (Bardet-Biedl syndrome 4)
- CGN (cingulin)
- DCTN2 (dynactin subunit 2)
- MYO7B (myosin VIIB)
- MYH15 (myosin heavy chain 15)
- DNAH1 (dynein axonemal heavy chain 1)
- DCTN1 (dynactin subunit 1)
- KIF4A (kinesin family member 4A)
- KIF3C (kinesin family member 3C)
- MYH14 (myosin heavy chain 14)
- DNAH6 (dynein axonemal heavy chain 6)
- DYNLL2 (dynein light chain LC8-type 2)
- DYNC1I1 (dynein cytoplasmic 1 intermediate chain 1)
- DNAH2 (dynein axonemal heavy chain 2)
- KLC1 (kinesin light chain 1)
- KIF26B (kinesin family member 26B)
- DYNLT2 (dynein light chain Tctex-type 2)
- KLC4 (kinesin light chain 4)
- KIF18A (kinesin family member 18A)
- MYO15A (myosin XVA)
- KIF2C (kinesin family member 2C)
- MYH13 (myosin heavy chain 13)
- DYNLRB2 (dynein light chain roadblock-type 2)
- KIF5A (kinesin family member 5A)
- MYO1B (myosin IB)
- DNAH10 (dynein axonemal heavy chain 10)
- KIF1B (kinesin family member 1B)
- DNAH7 (dynein axonemal heavy chain 7)
- MYO5C (myosin VC)
- MYO7A (myosin VIIA)
- DYNC2LI1 (dynein cytoplasmic 2 light intermediate chain 1)
- MYO9A (myosin IXA)
- KLC3 (kinesin light chain 3)
- KIF13A (kinesin family member 13A)
- KIF12 (kinesin family member 12)
- DYNC1H1 (dynein cytoplasmic 1 heavy chain 1)
- KIF2A (kinesin family member 2A)
- MYL6 (myosin light chain 6)
- KLC2 (kinesin light chain 2)
- DNAH14 (dynein axonemal heavy chain 14)
- MYH11 (myosin heavy chain 11)
- KIF20B (kinesin family member 20B)
- KIF24 (kinesin family member 24)
- KIF4B (kinesin family member 4B)
- CENPE (centromere protein E)
- MYO1D (myosin ID)
- KIF14 (kinesin family member 14)
- KIF6 (kinesin family member 6)
- MYO6 (myosin VI)
- KIF2B (kinesin family member 2B)
- MYH4 (myosin heavy chain 4)
- MYO18B (myosin XVIIIB)
- MYO19 (myosin XIX)
- DYNLT3 (dynein light chain Tctex-type 3)
- KIF22 (kinesin family member 22)
- MYO1C (myosin IC)
- KIFC1 (kinesin family member C1)
- DNAH3 (dynein axonemal heavy chain 3)
- DNAH8 (dynein axonemal heavy chain 8)
- DNAI2 (dynein axonemal intermediate chain 2)
- APPBP2 (amyloid beta precursor protein binding protein 2)
- STARD9 (StAR related lipid transfer domain containing 9)
- CGNL1 (cingulin like 1)
- KIF1C (kinesin family member 1C)
- KIF9 (kinesin family member 9)
- DYNC1I2 (dynein cytoplasmic 1 intermediate chain 2)
- DYNC1LI1 (dynein cytoplasmic 1 light intermediate chain 1)
- KIF21B (kinesin family member 21B)
- DYNC1LI2 (dynein cytoplasmic 1 light intermediate chain 2)
- SMC1A (structural maintenance of chromosomes 1A)
- MYL3 (myosin light chain 3)
- MYH7B (myosin heavy chain 7B)
- KIF20A (kinesin family member 20A)
- DYNLRB1 (dynein light chain roadblock-type 1)
- MYH7 (myosin heavy chain 7)
- DYNLL1 (dynein light chain LC8-type 1)
- KIF18B (kinesin family member 18B)
- MYO1E (myosin IE)
- DYNLT1 (dynein light chain Tctex-type 1)
- KIF3B (kinesin family member 3B)
- KIF17 (kinesin family member 17)
- KIF23 (kinesin family member 23)
- KIF11 (kinesin family member 11)
- MYH6 (myosin heavy chain 6)
- SMC3 (structural maintenance of chromosomes 3)
- DNAI1 (dynein axonemal intermediate chain 1)
- MYO1F (myosin IF)
- KIF25 (kinesin family member 25)
- MYO5A (myosin VA)
- KIF26A (kinesin family member 26A)
- KIF5C (kinesin family member 5C)
- DYNC2H1 (dynein cytoplasmic 2 heavy chain 1)
- MYO18A (myosin XVIIIA)
- MYO5B (myosin VB)
- MYO9B (myosin IXB)
- MYH9 (myosin heavy chain 9)
- DNAH5 (dynein axonemal heavy chain 5)
- DNAH9 (dynein axonemal heavy chain 9)

Link: http://amigo.geneontology.org/amigo/term/GO:0003774
